Set: Flavin adenine dinucleotide
Species: Homo sapiens
Database: Harmonizome dataset DrugBank Drug Targets
Link: http://www.drugbank.ca/drugs/DB03147
Set type: drug
Association: protein-drug associations by manual literature curation
Measurement: association by literature curation

Genes (25):
CYB5R1 CYB5R3 AIFM1 XDH NQO2 DAO ACOX1 POR GCDH NQO1 ACADS TXNRD1 FDXR IVD GSR NOS1 DLD DPYD MAOA GFER ACADM ACAD8 MAOB ERO1B IL4I1
